Organism: Mus musculus
Source: TFLink, small- and large-scale evidence

Targets (165):
Abhd11, Actl6a, Adprs, Ago1, Agps, Anapc5, Ankrd35, Ap1m1, Arap2, Arfgap1, Arhgef2, Aunip, B3gnt2, Barhl1, Brcc3, Btaf1, Calcoco2, Calm1, Caprin2, Cbx1, Ccn2, Ccna2, Ccnb1ip1, Cd44, Cdca3,
Cdh1, Chka, Chrnb2, Clcn3, Cmc4, Colec12, Cox5a, Cradd, Ddc, Ddx39a, Dedd, Dhcr24, Dusp1, Eef1a1, Ehd1, Emg1, Eno1, Epb41l4b, Epcam, Erc2, Esf1, Etnk1, Fchsd2, Foxj3, Frg2f1,
Gcnt2, Gjc1, Glipr2, Gls, Gm19426, Gm43720, Gpc2, Gpr19, Grk4, Gtf2a1, H1f2, H2ac11, H2ac13, H2ac22, H2ac23, H2ac4, H2ac6, H2ac7, H2ac8, H2bc4, H3-3a, H4c1, Haspin, Hipk2, Hist1h2ap,
Hmgxb4, Hsd17b14, Itgbl1, Itprid2, Large1, Lrch1, Lrp2, Lrrk2, Ly6e, Maml1, Met, Mideas, Mobp, Mras, Mrm2, Mrnip, Mrpl15, Msh6, Mtcp1, Mtf2, Mtrf1l, Mtss1, Myo18a, Ndufaf5, Necab1,
Nhsl1, Nodal, Nop14, Nop56, Nrbf2, Nudt1, Nup54, Patj, Pdss1, Pgam1, Phb2, Pkn3, Pphln1, Prdx3, Prn, Prnp, Rab33b, Rab5if, Rbm4b, Rfx7, Rpl18a, Rpl7l1, Samm50, Sema4b, Senp5,
Septin11, Sgms2, Slc39a13, Slc39a3, Slc8a2, Slc9a1, Srsf6, Srsf7, Stag3, Stat3, Taf5, Tbc1d15, Tbrg1, Tdrd12, Tmem131, Tmem50a, Tnk2, Tob1, Tob2, Tomm7, Tpp2, Trap1, Trim59, Tsku, Ttc39d,
Txnip, Uchl1, Ufl1, Unc13a, Upf3a, Usp5, Vamp1, Vamp4, Vapa, Vegfc, Wdtc1, Wls, Yars2, Zbtb44, Zbtb7b

Transcription factor: Smarca2 (SWI/SNF related BAF chromatin remodeling complex subunit ATPase 2)
